Organism: Homo sapiens
Source: ChEA3, GTEx co-expression library
Content: the 300 genes whose expression follows the factor's most closely across GTEx samples

Co-expressed genes (300):
BICDL2, ARHGAP32, TMEM184A, RHOD, C6orf132, CRB3, GIPC1, MAL2, SPINT1, ESRP1, RAB25, TTC22, PTK6, LAD1, SDCBP2, SACK1H, SLC27A4, EPS8L1, GRB7, CRYBG2, KDF1, ESRP2, CYSRT1, DHX32, RIPK4,
TMEM40, CHMP4C, NCCRP1, C1orf116, VSIG10L, CLTB, EPN3, ZDHHC13, GRHL3, EPHA1, FAM162A, MAB21L4, RNF223, NAA20, ENDOU, CNFN, ABHD17C, IGSF3, PPL, RNF222, CDCP1, TACSTD2, GGT6, S100A14, SOWAHB,
GNAI2, COMTD1, KLK11, CCDC120, LMTK2, PROM2, EVPL, TRIM16, NR2F6, TTC9, A2ML1, GRHL1, LINC02178, CEP120, STX19, FAM135A, SCEL, PKP3, SULT2B1, S100A16, SLC22A23, ZNF185, CBLC, LNX1, MALL,
RAB27B, FAM110C, SCRIB, KRT78, RAET1E, NDFIP2, GPR157, DLG3, NMU, PADI1, MUC21, TTLL12, IL1RN, SMAGP, CDS1, EPHA2, EVPLL, ACOX3, RAET1L, KCTD1, FUT6, TMEM79, TGM1, NIPAL1, DSG3,
SPINK5, TMEM134, GJB6, CRCT1, BAIAP2, PRSS27, CAPN1, RDH13, LRATD2, RNF225, NECTIN1, LYPD3, LRATD1, FUT3, OTOP3, IFFO1, IQANK1, CRNN, SOX15, SPRR3, RAB8B, SACK1A, TGM3, TMPRSS11F, C19orf33,
EHF, PAX9, DSG1-AS1, STAP2, GRHL2, RAPGEFL1, RLIG1, SOX21-AS1, TMPRSS11B, TMEM35B, GOLGA2P7, IVL, PLEKHN1, EPIST, CSTA, MYO5B, RHBDL2, C15orf62, PRRG2, TPRXL, GPR87, EPS8L2, NHSL3, RASAL1, INAVA,
NIBAN2, BARX2, PITX1, CCDC6, SLC7A1, USH1G, WIPF1, KRT4, GTF3C1, CDH1, DSC2, LINC02560, TMPRSS11E, OR7E91P, LINC00958, CAPN14, ECM1, KLK13, CEP170B, TXNDC17, PAK6, HES2, TMPRSS11GP, POT1, PHACTR4,
NHSL1, BTN2A1, SLURP1, COA3, KLK10, PIGN, GLTP, ABTB3, GJB2, RAB10, SDC1, ZNF333, ATG9B, PRSS8, CIMAP2, RHOV, CSTB, PCDH1, MAL, RGS12, IRF6, KRT13, GJB5, N4BP3, SHB,
PGLYRP3, SERPINB13, RHCG, GPR78, SACK1G, LYPD2, IMPA2, SFN, KLF5, LY6D, GBP6, RBBP8NL, TMPRSS11BNL, FMNL3, SPRR1A, FBXW10B, FALEC, JUP, PRSS22, C1orf210, NECTIN4, FAM3B, SOWAHC, TRPV2, ARHGEF2,
OVOL2, RELCH, NKX1-2, ERO1A, GPT2, HIP1, CMTM3, MAST4, EDAR, EMP1, LYNX1, IFT52, LINC00330, FOXN2, ADH7, LPAR3, IL12A-AS1, PPP1R13L, CLUH, UVRAG, UBQLN4, AP1M2, EPGN, CXADR, ZNF136,
TPRG1, FGFR3, STYK1, SH2D3A, SERPINB2, TRIM29, ZEB1-AS1, ALDH3B2, GID8, LINC02487, CLINT1, EI24, OR7E14P, WRNIP1, CARINH, CLCA2, DEGS2, AQP3, SLC61A1, EPHX3, BNIPL, CERS3, SRD5A1, UGT1A7, TMEM106A,
FHIP1A, IPPK, SPNS2, KLK8, FABP5, SOX21, FAM25A, FGFBP1, IL16, OVOL1, SGPL1, ARHGEF5, CWH43, CALML3, CAMSAP3, CBR3-AS1, POLK, ZDHHC5, ALDH3A1, LETM1, CARD14, CRYBG1, CNPY4, SLK, MPZL2

Transcription factor: NPAS2 (neuronal PAS domain protein 2)
